KLK3 (Homo sapiens): relations recorded in MSigDB transcription factor motif sets

KLK3 has its expression controlled by CEBPA [PMID 11931767, 14612401, 16455820, 16705743]; ESRRA; NHLH1; SOX9.